Phenotype: decreased protein localization to cell cortex of cell tip, with protein distributed in cortex
Species: Schizosaccharomyces pombe
Database: PomBase single-locus phenotype annotations
Description: A cell phenotype observed in the vegetative growth phase of the life cycle in which the localization of a protein to the cell cortex of one or both cell tips is decreased, and an increased amount of the protein is instead detected distributed throughout the cell cortex.
Identifier: FYPO:0006637
Synonyms: decreased protein localisation to cell cortex of cell tip, with protein distributed in cortex during vegetative growth; decreased protein localization to cell cortex of cell end, with protein distributed in cortex during vegetative growth; decreased protein localization to of cell tip cortex, with protein distributed in cortex; reduced protein localization to cell cortex of cell tip, with protein distributed in cortex during vegetative growth
Parent terms: is a mislocalized protein during vegetative growth; is a decreased protein localization to cell tip, with protein distributed in plasma membrane or cortex; is a decreased protein localization to cell cortex of cell tip during vegetative growth

Genes whose perturbation gives this phenotype (9):
- apm1 (AP-1 complex subunit mu): apm1delta (deletion, microscopy) PMID:39540318
- orb6 (serine/threonine protein kinase Orb6): orb6-as2 (amino_acid_mutation, microscopy) PMID:19646873; orb6-as2 (amino_acid_mutation, Not assayed or wild type, microscopy) PMID:30726745; orb6-25 (unknown, microscopy) PMID:19646873
- pom1 (DYRK family cell polarity protein kinase Pom1): pom1delta (deletion, microscopy) PMID:22427686
- rga4 (Rho-type GTPase-activating protein Rga4): rga4delta (deletion, microscopy) PMID:26960792
- rga6 (Rho-type GTPase-activating protein Rga6): rga6delta (deletion, microscopy) PMID:26960792
- scd1 (RhoGEF Scd1): scd1delta (deletion, microscopy) PMID:29930085
- tea1 (cell end marker Tea1): tea1delta (deletion, microscopy) PMID:12789340
- tea3 (cell end marker Tea3): tea3delta (deletion, microscopy) PMID:12789340
- tip1 (CLIP170 family protein Tip1): tip1delta (deletion, microscopy) PMID:12789340
